Organism: Homo sapiens
Source: miEAA, miRTarBase mature

microRNAs (16):
hsa-miR-150-5p, hsa-miR-2116-3p, hsa-miR-331-3p, hsa-miR-3613-3p, hsa-miR-3909, hsa-miR-4713-5p, hsa-miR-4768-5p, hsa-miR-532-3p, hsa-miR-6507-3p, hsa-miR-6809-3p, hsa-miR-6833-3p, hsa-miR-6845-3p, hsa-miR-6852-3p, hsa-miR-6881-3p, hsa-miR-877-3p, hsa-miR-942-5p

microRNA set: C21orf33
